microRNA set: SSFA2
Species: Homo sapiens
Database: miEAA, miRTarBase mature

microRNAs (33):
hsa-miR-92a-3p hsa-miR-128-3p hsa-miR-7856-5p hsa-miR-3185 hsa-miR-4777-3p hsa-miR-146a-3p hsa-miR-3658 hsa-miR-3646 hsa-miR-4697-3p hsa-miR-935 hsa-miR-494-3p hsa-miR-15b-3p hsa-miR-545-5p hsa-miR-4662b hsa-miR-3662 hsa-miR-101-3p hsa-miR-124-3p hsa-miR-4302 hsa-miR-32-5p hsa-miR-4647 hsa-miR-875-5p hsa-miR-21-5p hsa-miR-363-3p hsa-miR-4766-5p hsa-miR-137-3p
hsa-miR-4426 hsa-miR-6796-3p hsa-miR-4474-5p hsa-miR-136-5p hsa-miR-92b-3p hsa-miR-6733-3p hsa-miR-367-3p hsa-miR-25-3p
